Elf2 (E74-like factor 2)
Mus musculus, DoRothEA, low-confidence levels D and E

Confidence scale: A (highest, curated) to E (lowest, predicted from motifs or co-expression)

Confidence E, positive mode of regulation (588):
1700028K03Rik, 1810055G02Rik, 2700049A03Rik, Abhd13, Abhd17c, Abr, Acad10, Acad12, Actr2, Adam10, Aff1, Ago2, Ago3, Ago4, Ahctf1, AI597479, Akap10, Akap9, Ankib1, Ankmy1, Ankrd12, Ankrd49, Ap1m1, Ap1s2, Ap3b2,
Apeh, Arfip1, Arhgap1, Arhgef18, Arhgef4, Arid3b, Arid4b, Arih1, Arpc1a, Arpc5l, Asb3, Aspscr1, Atf2, Atf7, Atg2b, Atg4c, Atm, Atp11c, Atp2c1, Atp7a, Aurka, Aurkaip1, Bach2, Baz2b, BC048403,
Bclaf1, Bloc1s6, Bmpr1a, Braf, Brap, Brcc3, Brd10, Brd8, Brd8dc, Brf2, Btf3, Cacul1, Cap1, Carhsp1, Casp8ap2, Castor1, Cblb, Cc2d1a, Ccdc134, Ccdc137, Ccdc66, Ccdc73, Ccndbp1, Ccnl1, Ccnt1,
Ccnt2, Ccp110, Cct2, Cd2bp2, Cd3d, Cdk5rap3, Cdk9, Celf6, Cenpc1, Cenpq, Cep44, Cep95, Cfap36, Cfap61, Cfap69, Cflar, Cggbp1, Chd1, Chmp2a, Ciao1, Cib1, Cilk1, Cisd3, Cks1b, Clasp1,
Clhc1, Cln3, Clptm1, Cnot3, Commd5, Copg1, Cops9, Coq8a, Cox6a1, Cpne8, Cpsf7, Cpxm2, Crb1, Crb3, Crbn, Crebrf, Cript, Csad, Csgalnact1, Csnk1e, Csnk1g1, Csnk1g3, Cstf1, Ctdspl2, Ctu1,
Cul4a, Cutc, Cyb561, Dbndd2, Dbr1, Dcaf1, Dcaf12, Dcaf5, Dcaf7, Dcun1d5, Ddit3, Ddx17, Dek, Dennd4a, Dgkh, Dhx8, Dicer1, Dlst, Dmtf1, Dmtf1l, Dnai1, Dnajb9, Dnajc27, Dock4, Dpp8,
Dtwd1, Dusp13, Dusp22, Dyrk1a, E2f4, Echs1, Edc4, Egr1, Eif1ad, Elovl6, Elp2, Elp3, Emsy, Enthd1, Eogt, Epc1, Erp44, Esco1, Exosc4, Fam117a, Fam13a, Fam219a, Fam241a, Fam32a, Fbxl20,
Fbxo22, Fbxo3, Fbxo33, Fbxo36, Fbxo7, Fcho2, Fdx2, Fibp, Fmr1, Fnta, Foxj3, Fra10ac1, Frg1, Fsaf1, Fxr1, Fzd6, Gale, Ganc, Gapvd1, Garre1, Ggnbp2, Glyctk, Gmpr2, Gnpat, Gnptg,
Gon4l, Gpatch2l, Gpatch8, Gpbp1l1, Gpd2, Grwd1, Gtf2a2, Gtf2f1, Gtf3c1, Hat1, Haus8, Hbp1, Hddc2, Heca, Hexa, Hipk3, Hook3, Hpf1, Hsph1, Hyal5, Ice2, Ikzf5, Ilf3, Invs, Irs1,
Ist1, Jkamp, Jkampl, Jmjd1c, Josd1, Jph4, Kansl1l, Kat5, Kbtbd2, Kbtbd4, Kctd18, Kdelr3, Kdsr, Kif27, Kif4, Kifc1, Kifc5b, Kiz, Klhdc4, Klhl2, Klhl24, Kmt2e, Krit1, L3hypdh, Lig4,
Limd1, Lmbr1l, Lnp1, Lrch3, Lrrc43, Lrrc49, Lsm4, Lypla2, Lzts2, Mad2l1bp, Maged2, Maml1, Man2b2, Map3k3, Map3k7, Map4k3, Map4k5, Marchf7, Mat2b, Mbnl2, Mbtd1, Mdh2, Mdm2, Med15, Med28,
Med8, Meis1, Mfn1, Mipep, Mllt10, Mmut, Morc3, Mosmo, Mre11a, Mrm1, Mrpl18, Mrps23, Mterf4, Mtmr14, Mtmr4, Mul1, Mylip, Myo1c, Myo9b, N4bp2l2, Naa40, Ndufb9, Ndufs3, Nedd8, Ngrn,
Nipbl, Nkx6-3, Noc2l, Npat, Nr2c2, Nsd3, Nsmce1, Nt5c2, Numb, Odf2, Ogdh, Ostm1, Otub1, Otud4, Oxld1, Padi3, Pafah1b2, Paip2, Papolg, Parp8, Pcdhb5, Pcdhb7, Pcdhb9, Pcdhga5, Pcid2,
Pcm1, Pcnp, Pcnx3, Pde12, Pdxdc1, Pdzd11, Pex2, Phc3, Phf10, Phf21a, Phf23, Phf3, Phip, Phldb3, Phrf1, Pigc, Pigf, Plekha1, Plekha3, Plk2, Plod3, Plscr4, Pm20d2, Pnisr, Pold2,
Poldip2, Polk, Poll, Ppil2, Ppil4, Ppp1ca, Ppp1r11, Ppp1r21, Ppp1r3c, Ppp6r3, Prdm2, Prdx2, Prdx5, Prpf19, Prpf4b, Prrc2c, Psmb1, Psmd14, Psmf1, Ptar1, Ptges2, Ptpn12, Pum2, Pus1, Qng1,
Rab11fip2, Rab4b, Rab5c, Rabep2, Rabgef1, Rabl2, Rad51d, Rb1cc1, Rbbp6, Rbm34, Rbpj, Rc3h1, Resf1, Rev1, Rexo1, Rgs7, Rhbdd2, Rhot2, Rida, Rif1, Rinl, Rlf, Rnf146, Rnf217, Rnf4,
Rnps1, Ro60, Rpl32, Rps16, Rps27a, Rragb, Rsbn1, Rsbn1l, Rsf1, Rsrc2, Rubcn, Rufy2, Rufy3, S100pbp, Sbno2, Scaf11, Scoc, Scyl3, Sdhaf2, Sdr42e1, Sec24a, Sec24c, Senp6, Septin10, Setd5,
Sf3b1, Sfmbt2, Sh3bp5l, Shc1, Shkbp1, Siah1a, Siah1b, Sigmar1, Slc10a7, Slc25a1, Slc25a15, Slc25a17, Slc25a24, Slc39a9, Slk, Smad4, Smim26, Smim7, Smurf2, Snca, Snhg4, Snrnp200, Snrpe, Sowahc, Sp110,
Spam1, Spg21, Srrm1, Srsf5, Stam2, Stil, Stk3, Sub1, Sun1, Supt16, Synrg, Szt2, Tada3, Taf1, Tal1, Tank, Tapt1, Tatdn1, Tbc1d15, Tcf4, Tcp1, Tcp11, Tedc1, Tek, Tex10,
Tfg, Tigd4, Tinf2, Tle4, Tmco4, Tmem127, Tmem250, Tmem33, Tmem38a, Tomm20, Tomm40, Tomm70a, Topaz1, Topors, Tprn, Traf6, Traip, Trappc10, Trpd52l3, Tsg101, Tsr3, Ttbk2, Ttc16, Ttc23l, Ttf1,
Ttpal, U2surp, Ube2f, Ublcp1, Ubr2, Ubxn4, Ubxn7, Ufc1, Uggt1, Uhrf2, Ulk4, Unc45a, Usp11, Usp15, Usp36, Usp47, Vamp4, Vcp, Vps13b, Vps26c, Vps54, Wac, Wbp1l, Wdr17, Wdr33,
Wdr48, Wdr83, Wdr83os, Wnt2b, Wrap73, Wwox, Zbtb1, Zbtb34, Zbtb41, Zbtb44, Zc3h11a, Zc3h7a, Zcchc14, Zcchc8, Zdhhc17, Zdhhc5, Zfand3, Zfand6, Zfc3h1, Zfp12, Zfp160, Zfp180, Zfp277, Zfp3, Zfp354b,
Zfp383, Zfp384, Zfp408, Zfp420, Zfp445, Zfp451, Zfp458, Zfp459, Zfp558, Zfp579, Zfp59, Zfp60, Zfp607a, Zfp607b, Zfp61, Zfp626, Zfp638, Zfp653, Zfp654, Zfp712, Zfp729a, Zfp729b, Zfp740, Zfp748, Zfp759,
Zfp787, Zfp791, Zfp800, Zfp850, Zfp974, Zfy1, Zfy2, Zmpste24, Zmym4, Zmym5, Zmynd12, Zranb2, Zswim9
